Kinase: ALK (ALK receptor tyrosine kinase)
Species: Homo sapiens
Database: KEA3, prePPI library
Content: binding partners predicted by PrePPI

Interacting proteins (373):
DMPK, LATS1, TTBK1, BMX, GRK7, SHC1, TUBB4B, PRKCG, FLT3, CDK16, IRS4, CDK1, GRK3, EPHA6, NTRK3, MATK, RPS6KA4, ZAP70, CDK18, STK24, TNFRSF8, PHKG1, FES, DCLK1, LTK,
FYN, LMTK2, TTBK2, IRS1, GRK1, CSNK1G2, TNK1, MAST2, CSK, CSNK1G1, GRK6, IRF7, SRC, PAK6, IKBKG, NUAK1, PRKG1, PLK1, VRK3, EPHA3, MAP3K4, PDGFRA, CAMK1G, IGF1R, PRKAA1,
FGFR2, PAK3, VRK2, STKLD1, TSSK3, FGFR3, NEK4, GRK4, KRT74, CDK14, MAP4K2, EPHB1, TSSK2, PDPK1, MAP3K6, FLT4, WNK2, CDK6, MERTK, PTPRZ1, ACVR1C, STK32C, MAP3K13, MAST1, FLII,
STK36, CLK3, MAP3K5, ERBB4, EPHA1, AKT3, JAK2, LRRK2, TYK2, LMTK1, TGFBR1, NIM1K, DAPK2, CAMK2D, STRADA, CDKL1, TLK2, RYK, MAP3K10, NEK10, MAPK4, PLK3, PTK6, GRK5, PSKH2,
TLK1, PAK4, PRKCQ, MAPK15, RAD17, PRKACG, JAK3, LRRK1, ERN2, ACTN4, CLK4, LYN, FGR, KDR, PRKACA, SRMS, AMHR2, BRSK2, UHMK1, LCK, MAP3K20, PTK2B, NPM1, POMK, CENPF,
CDKL3, FGFR4, PAK2, DAPK3, DCLK3, PLCG1, EIF4B, IRAK2, PRKG2, YES1, EPHA4, PRKCZ, STK39, EIF2AK1, MAPK8IP2, MAPK11, CORO1C, PTPRJ, CDK12, PKN2, ACVR2A, MYLK4, NTRK2, STAT3, TIE1,
PIK3R3, ALK, PRKCA, KIT, MST1R, CSF1R, MYLK, EPHB6, ABL1, EIF2AK3, MEP1B, IRAK3, TSSK4, MAPK1, ULK1, MAP2K6, EPHB2, TEC, MYLK2, DIPK1A, SH2B2, FLT1, CLK1, STAP1, KRT18,
SIK2, MAP3K19, PRKCB, CDK8, EPHA7, RIPK1, MAK, INSR, ROR2, MYH10, BLK, PDLIM3, MAP3K11, IKBKB, CDK13, BMPR2, CSNK1D, TUBGCP2, ARAF, EIF2AK2, MTIF2, GAK, GSK3A, IKBKE, PRKCE,
PTPRG, ERRFI1, MAP3K1, STK11, MAP3K21, AXL, MYO6, MAPK8IP3, SYK, TNIK, DYRK3, DCLK2, BCAR1, AURKA, RAF1, EPHA8, DIPK1B, CAMKV, PKMYT1, NRBP1, AKT2, SHC3, MAST4, CSNK2A1, PKN1,
TAOK2, ZC3HC1, MDK, HSPD1, MUSK, MAPK12, STK3, SMC6, MYO3A, GRB2, PXN, KDM6B, PHKG2, DYRK1A, ERN1, MAP4K4, STRADB, DDR1, ABI3, HCK, MAP3K14, TEX14, CDKL2, CDK4, PRKY,
ROR1, CDKL5, STK33, ITK, TSSK6, TSSK1B, LIMK2, ROS1, AAK1, MAP3K2, PAK1, MAP3K3, HSP90AA1, JAK1, MYBPC2, PTK2, MAP3K12, HIPK4, PRKD2, PIK3R1, DDR2, PSKH1, PKDCC, TXK, CDK3,
EPHB3, EPHA2, WNK4, FRS3, BTK, SIK1, HSP90AB1, PAK5, PIM1, LMTK3, INSRR, SOCS1, GUCY2D, HIPK3, TAOK3, CDK5, VIM, RACK1, MINK1, MAPK7, ERBB3, GSK3B, CAMKK1, EPHA5, ACTB,
STK4, PLCB2, IRAK1, MAP4K3, MYLK3, EPHB4, PRKAA2, VRK1, TYRO3, MARK4, AURKC, AKT1, ACVR1, FER, TEK, GRK2, RAB35, NUAK2, TNK2, STK32B, KSR1, MAP2K7, EPHA10, SOCS7, NLK,
ACVRL1, ABL2, CDC42BPG, MOS, LIMK1, MARK2, STK35, ACVR1B, ERBB2, MAP2K5, NEK2, PTN, STYK1, CAMK2A, PRKD3, MAP3K9, EGFR, SOCS5, NEK11, MAP2K3, MET, MYH9, PDX1, KALRN, MARK3,
CAMK2B, CSNK2A3, CSNK2A2, VAV3, CAMKK2, PKN3, UBASH3A, FRK, NPR1, PRKCD, ACVR2B, MARK1, CILK1, NTRK1, PDGFRB, FGFR1, BRAF, RET, PIK3CB, PRKCI, MAPK3, BICD2, DYRK1B
